GO term: adherens junction assembly
Species: Gallus gallus
Database: Gene Ontology annotations
Description: The aggregation, arrangement and bonding together of a set of components to form an adherens junction. An adherens junction is a cell-cell junction composed of the epithelial cadherin-catenin complex at which the cytoplasmic face of the plasma membrane is attached to actin filaments.
Identifier: GO:0034333
Synonyms: adherens junction formation
Parent terms: is a cell-cell junction assembly; is a adherens junction organization
Aspect: biological process
Evidence codes: IBA biological aspect of ancestor; IDA direct assay; IEA electronic annotation; ISS sequence or structural similarity

Genes annotated directly (2):
- VCL (vinculin): involved in, IDA PMID:20086044; IEA
- TBCD (tubulin folding cofactor D): involved in, IBA; ISS

Genes annotated directly: involved in, IEA (4):
- PAK2 (p21 (RAC1) activated kinase 2)
- JAM3 (junctional adhesion molecule 3)
- CTNNB1 (catenin beta 1)
- ZNF703 (zinc finger protein 703)
